# protein transport into membrane raft

Organism: Saccharomyces cerevisiae S288C
Source: Gene Ontology annotations
Aspect: biological process
Evidence codes: IMP mutant phenotype; IPI physical interaction

The directed movement of a protein into a membrane raft. Membrane rafts are small (10-200 nm), heterogeneous, highly dynamic, sterol- and sphingolipid-enriched membrane domains that compartmentalize cellular processes.

Genes annotated directly (1):
- AST1 (Ast1p): involved in, IMP PMID:11739806; IPI with PMA1 PMID:11739806

Identifier: GO:0032596
Synonyms: protein translocation into membrane raft; protein transport into lipid raft
Parent terms: is a protein transport within lipid bilayer; is a establishment of protein localization to membrane; is a protein localization to membrane raft
